HSD17B8 (Homo sapiens): relations recorded in MSigDB transcription factor motif sets

HSD17B8 has its expression controlled by HNF4A; LEF1; MAZ; MYOD1; NR2F2; PITX2; PPARA; PPARG; REPIN1; RREB1.